Gene list: HP_ELEVATED_DIASTOLIC_BLOOD_PRESSURE
Species: Homo sapiens
Database: MSigDB 2026.2.Hs, Human Phenotype Ontology
Description: Elevated diastolic blood pressure. Abnormal increase in diastolic blood pressure. [https://orcid.org/0000-0002-0736-9199]
Exact source: HP:0005117

Members (12):
ADD1, AGTR1, ATP1B1, CORIN, CYP3A5, ECE1, FLT1, GNB3, KCNMB1, PTGIS, RGS5, STOX1
